GO term: negative regulation of bone mineralization involved in bone maturation
Species: Xenopus tropicalis
Database: Gene Ontology annotations
Description: Any process that stops, prevents or reduces the frequency, rate or extent of bone mineralization involved in bone maturation.
Identifier: GO:1900158
Synonyms: down regulation of bone mineralization involved in bone maturation; down-regulation of bone mineralization involved in bone maturation; downregulation of bone mineralization involved in bone maturation
Parent terms: is a negative regulation of bone mineralization
Regulates: negatively regulates bone mineralization involved in bone maturation
Aspect: biological process
Evidence codes: IBA biological aspect of ancestor

Genes annotated directly (2):
- rflna (refilin A): involved in, IBA
- rflnb (refilin B): involved in, IBA
